# Dermatitis

Organism: Homo sapiens
Source: miEAA, MNDR precursor

microRNAs (3):
hsa-let-7g hsa-let-7b hsa-mir-146a
